Organism: Rattus norvegicus
Source: Rat Genome Database disease ontology annotations
Evidence codes: ISO sequence orthology

Genes annotated directly (3):
- Brca1 (BRCA1, DNA repair associated): ISO from ClinVar
- Brca2 (BRCA2, DNA repair associated): ISO from ClinVar PMID:25741868
- Ctnna1 (catenin alpha 1): ISO from ClinVar PMID:28492532

Disease: hereditary mixed polyposis syndrome 1
A hereditary mixed polyposis syndrome that has material basis in heterozygous duplication of a region on chromosome 15q15.3-q22.1.
Identifier: DOID:0111685
Synonyms: chromosome 15q13-q14 duplication syndrome, 40-KB; CRAC1; HMPS1
Parent terms: is a chromosomal duplication syndrome; is a hereditary mixed polyposis syndrome
